Organism: Homo sapiens
Source: Enrichr library Orphanet Augmented 2021
Set type: genes associated with a disease
Resource: http://www.orphadata.org/

Genes (102):
ACSL1, ACSL5, ACSM5, AGXT2, AIF1, ANPEP, APOL3, APOL6, AQP9, ASGR2, C1QA, C2, CARD16, CASP1, CASP4, CD14, CD163, CD300LF, CD4, CD68, CD86, CD93, CDH16, CES1, CETP,
CIDEB, CLEC10A, CLEC12A, CPQ, CSF1R, CSTA, CTSS, DPYS, FCAMR, FCER1G, FCGR3A, FGL2, FGR, FYB1, GIMAP8, HAAO, HAVCR2, HK3, IL1R2, IL1RN, IL6R, IRAK3, ITGAM, ITGB2, JAML,
LGALS2, LGALS9, LILRA1, LILRB2, LYZ, MARCO, MNDA, MPEG1, MS4A4A, MS4A6A, MS4A7, NAT8, NAT8B, NCF2, NCF4, NPHS2, PECAM1, PLEK, PRODH2, RIPK3, RNASE6, S100A8, S100A9, SERPINA1, SIGLEC1,
SIGLEC7, SIGLEC9, SIRPB2, SLC17A1, SLC17A3, SLC22A12, SLC2A9, SLC34A1, SLC7A7, SUCNR1, TFEC, TLR1, TLR2, TMEM174, TMEM176A, TMEM176B, TNFRSF14, TNFSF10, TYMP, TYROBP, UBA7, UMOD, VNN1, VSIG4, VSIR,
WDFY4, XPNPEP2

Set: Hereditary renal hypouricemia ORPHA:94088
